Organism: Homo sapiens
Source: Harmonizome dataset HPO Gene-Disease Associations
Set type: phenotype
Association: gene-phenotype associations by mapping disease genes to disease phenotypes
Measurement: association by data aggregation

Genes (17):
MYOT, SLC6A5, CLCN1, CPT2, PHKA1, CAV3, CAVIN1, KBTBD13, STIM1, LDHA, SCN4A, SLC16A1, TNFRSF1A, HINT1, REEP2, VAMP1, ACADVL

Gene list: muscle stiffness
A condition in which muscles cannot be moved quickly without accompanying pain or spasm. (Human Phenotype Ontology, HP_0003552)
Link: http://compbio.charite.de/hpoweb/showterm?id=HP:0003552
